Carcinoid syndrome
Homo sapiens, Enrichr library Rare Diseases GeneRIF Gene Lists

Set type: genes associated with a disease
Resource: https://www.ncbi.nlm.nih.gov/gene/about-generif

Genes (40):
- ANGPT2 (angiopoietin 2)
- ARF1 (ARF GTPase 1)
- CDKN1B (cyclin dependent kinase inhibitor 1B)
- CDX2 (caudal type homeobox 2)
- CGA (glycoprotein hormones, alpha polypeptide)
- CHGA (chromogranin A)
- DAD1 (defender against cell death 1)
- DRD2 (dopamine receptor D2)
- E2F1 (E2F transcription factor 1)
- FEV (FEV transcription factor, ETS family member)
- GHRL (ghrelin and obestatin prepropeptide)
- GHSR (growth hormone secretagogue receptor)
- IGF1 (insulin like growth factor 1)
- IKZF1 (IKAROS family zinc finger 1)
- INHBA (inhibin subunit beta A)
- IPMK (inositol polyphosphate multikinase)
- KCNQ1 (potassium voltage-gated channel subfamily Q member 1)
- MAOA (monoamine oxidase A)
- MAP2K1 (mitogen-activated protein kinase kinase 1)
- MEN1 (menin 1)
- MIR24-1 (microRNA 24-1)
- MMP9 (matrix metallopeptidase 9)
- MTOR (mechanistic target of rapamycin kinase)
- NCOR2 (nuclear receptor corepressor 2)
- NF1 (neurofibromin 1)
- NKX2-2 (NK2 homeobox 2)
- NOTCH1 (notch receptor 1)
- NPPB (natriuretic peptide B)
- PAK3 (p21 (RAC1) activated kinase 3)
- PCSK2 (proprotein convertase subtilisin/kexin type 2)
- POMC (proopiomelanocortin)
- POU5F1 (POU class 5 homeobox 1)
- PTEN (phosphatase and tensin homolog)
- RAF1 (Raf-1 proto-oncogene, serine/threonine kinase)
- SLC18A1 (solute carrier family 18 member A1)
- SSTR2 (somatostatin receptor 2)
- SSTR5 (somatostatin receptor 5)
- TEK (TEK receptor tyrosine kinase)
- UGT1A1 (UDP glucuronosyltransferase family 1 member A1)
- UGT1A6 (UDP glucuronosyltransferase family 1 member A6)
